Factor: pita
Species: Drosophila melanogaster
Database: ChIP-Atlas target genes
Method: ChIP-seq peaks within 1 kb of the transcription start site, averaged over public experiments; at most 1,000 genes are listed

Genes ranked by mean peak score (1000):
Unc-76 CG16903 Sxl N csw RpL22 CG5273 THADA Hers tko pico Nup205 Rubicon CG11964 CG2924 Mfe2 CG9902 dod g CG3548 ATPsynF CG13430 BORCS7 CG3009 PhKgamma
Pits CG3638 inc CG14795 Tlk Rala RpL30 prage Adar CrebB alph CG31041 Abl nod Trf4-1 CG12112 CG4293 Appl RhoU Naxe Snp CG13501 Mapmodulin trx tay
mys fs(1)h cib smg Top2 CG5087 CG10026 CG14414 mRpL13 CG10602 CG7692 CG33502 CG32857 CG32500 lace TfIIEalpha Mbs Diap1 raskol CG8173 snRNP-U1-70K ro T48 Ziz Obp28a
nej Tfb5 SelT Rtnl1 CG31917 Sar1 Fkbp59 TER94 Atox1 yrt mus301 Setx CG6621 CG31021 CG2246 Set2 CG1998 Rab26 Pc Meltrin Zip99C CG34133 alt CG7655 CG4238
Tpst CG46311 HisRS CG6470 Bx p23 Svil CG9171 Orc4 CG12849 eIF4G2 CG33111 CG6023 nrv2 Sap-r RpL37A Lk6 GstS1 Agpat1 cno Klp98A Galphai Sirup CG7227 CG42354
Lac Unc-115a CG31637 lectin-22C Su(dx) tzn CG3698 Tgi Abp1 CG5674 DPCoAC CG5180 cnc Cyp6a16 CG4174 CG13380 Eaf Dlg5 CG4970 Pi3K68D rdgBbeta Hacd2 cyp33 cpo CG34194
Vha55 Snx3 VhaAC45 Gnptab Abd-B Mpcp2 CG43246 Etf-QO Socs36E CG17681 U2af38 Stip1 CG6073 CG34130 NAT1 Pomp Tsp96F SppL Art4 CG8675 alphaTub84B Tailor CG6479 Remo RhoGEF3
Caf1-180 CG16964 RpS11 CG18528 Tpr2 CG6282 CG5989 RpS28a Mgat2 Axn Ufd1 NaPi-III MCU Spec2 RpL13A Dph4 EDTP RpL3 CG6693 Ehbp1 bel CG13096 kis timeout CG34308
Paip2 BTBD9 Atg8a gudu CG5149 CG8927 SNF4Agamma NFAT RpS15Aa CG15747 CG33771 CG33770 CG33769 CG33768 RpS15 CG4927 fal Kank e(y)3 Rcd-1 CG15279 shot Tsp42Ee Tsp42Ed Larp4B
Cks30A Aps twit sktl tant Jon65Ai Sin3A Amph CG3626 Vm32E fl(2)d CG13339 trbd dmt Zmynd8 RpL23 CG13531 rho-7 CG8298 frtz spg Apc mEFTs Dhc36C aqz
CG7156 14-3-3epsilon Dis3 Rrp5 mnb CG6788 UbcE2H RpS10a CG2691 Plp Cyfip Fkbp39 RpS14a Dhdds CSN6 lin Pgi Crtc Tmf CG14435 Myo31DF CG6094 Prosap SREBP Gyc76C
CG42637 norpA mRpL33 CG45154 betaCOP CG42788 Tep3 Tep2 dre4 c11.1 CG42340 CG3918 CG18508 agt PAN3 CG32486 PpV P5cr-2 Dph2 CG5823 CG14860 tau VhaPPA1-1 CG11030 aus
MFS3 bam Hydr1 CG8635 CG18659 CG31798 CG17544 wap Usp2 Men-b CG6051 Naa40 Kul CG18731 CG11263 Oatp30B Ing3 pkaap crp dx RpL7A Taf1 rgr Lnpk dup
SRPK CG12617 CG15336 CG10959 ASPP r Nemp Dd CG1486 Oseg5 CG32409 CG10254 snRNP-U1-C gukh Targ2 Targ1 CG10512 bbc simj Uba1 Sgt BicD pan dia Rhau
Rop Ras64B Eo Mat1 CG42268 sws Fer3 CG3808 CG11050 Egfr CG30289 RpS17 MTF-1 CG3662 CG17746 CG12075 Cul1 CG12159 CG2059 CG1677 Polr1H Reck Secp43 ND-B8 vas
solo TfIIS eIF4A chic Pldn CG14135 CG14186 Rcc1 toc ND-B14.5B jagn CG9304 Acsl mldr Rpt4 cos RpLP2 Dhx15 Ufl1 CG1943 CG3040 Khc-73 CG13306 nuf Syx1A
CG31816 CG43737 Pp2B-14D Pino CG3556 cindr krimp c12.2 c12.1 mRpL1 CG9626 CG34355 scramb1 NSD BOD1 r-l dmrt93B Np CG7546 Mvd mRpL47 Kdm3 CG8176 ec Task6
DCTN3-p24 l(3)psg2 Lnk smog CG7824 mthl9 Fancd2 CG2225 NHP2 hbs Syx17 RpS23 CASK Exn CG6040 SkpA Hmt4-20 CG15563 Dyb DUBAI CG2906 CG14764 mad2 msps CG34007
Tmem18 fs(1)N DAAM SCaMC QIL1 kcc Nap1 arr bbg Dronc CG6685 eIF2Bepsilon Ocrl CG14810 goe Fcp3C lobo CG1640 CG7707 Afg3l2 Galphaq CG45086 CG2082 CG4502 UQCR-Q
Frl CG13484 bsf Ntf-2r CG13912 Ets96B CG5805 CG14635 rho-6 RpS3 Gnf1 Prip CG31076 CG31075 nemy CG8861 CG13917 Irk3 DIP-iota CG34345 mms4 Nop10 CG31689 chn CG9988
CG10011 Rca1 CG32249 Fas1 Ccdc114 CG30467 Eogt Pde11 CG15160 ecd CG13806 side-II sli CG43844 CG15715 CG8366 kuk Keap1 pira CG13896 cic grnd CG10283 CG32196 AGO2
ari-1 CG43229 CG5877 RpL26 CG3902 CG1789 lig CG17977 CG1607 Actn3 Rpt6 jumu mip120 Baldspot CG42680 sp3 CG42662 Pif1 CG31776 Arpc4 CG8369 caps Ca-beta PH4alphaEFB CG32679
CG17841 Tis11 l(2)09851 CG30471 OdsH CG7509 His3.3B Raf Rab5 Axud1 nolo DJ-1alpha Nf-YA Srg3 CG33465 Bet3 Reg-2 l(2)05714 CG14043 mRpL27 RpL27A CG15435 RhoGAPp190 CG15531 mld
klar CG6602 VhaM9.7-a CG11586 gnu CG4364 CG31886 CG32473 Src64B HDAC1 CG9986 drongo Sgs3 CG33272 endos CG6650 CG17855 RpL17 unk Syb Teh1 Fib CG3085 CG10177 DCTN5-p25
smash bun dgt1 CG43072 osy vari CG9328 RalGPS CG6999 CCT2 GCS2alpha CG30286 GCS1 CG11756 CG32812 Ptth Pph13 Adi1 mesh CG1544 CLIP-190 Vps20 PRAS40 spi sNPF
iPLA2-VIA Ciz1 CG13891 CG5913 AMPdeam Act42A CG12991 Ankle2 CG4612 Brca2 Vps35 CG5767 CG34005 ics InR ORY Smurf CG30105 c(3)G Acyp2 CG15888 CG18808 Argk2 Nuak Asator
G9a CG3038 CG11426 CG30380 CG30379 CG15414 CG12054 ATPsynC ScsbetaA Cnx99A CG5013 Dcps Hexo2 Syn2 nan CG9628 TfIIA-S Pli Rlb1 Ras85D mRpS6 Cip4 Shab Eaf6 crok
CG6583 Jra Stat92E NUCB1 CkIIalpha-i3 l(2)k09022 Phb2 Aldh-III scrib plum Smyd4-4 SkpB Sgt1 CG13707 CG42324 CG32267 CG14971 CG42714 BG642312 CG18081 RAF2 Agpat3 Gem3 Duba CG42832
CG32061 PIG-T CG30392 puc CG13893 Zip89B Vps13D CG10973 CG1273 CG12986 CG15708 I-2 CG1738 Pax raw Ggamma30A Shmt CG3726 AGO1 Sgf29 CG33958 tex ppk8 CG30291 dpr18
NijB CG12395 Creld CG34250 nsl1 CG6154 Ald1 Tpi pita FRG1 CG34054 Ogdh modSP CG14196 CG9107 SsRbeta Pgm1 Cdc14 LanB1 zip uzip bcd SiaT daw Fign
CG8837 Reph CG9380 CG15544 Pngl robo1 Ptip CG13949 Snap24 CG8478 CG10660 Sox102F Su(fu) CG31347 Arp1 Trf2 CG31809 CG13284 wts dj-1beta CG13454 eEF2 RabGGTa ubl koi
CG15237 MtnA CG8500 eIF4H1 CG34015 JMJD4 Unr Cpsf6 CG10171 CG31928 CG8326 sgll CG2993 Mhcl Akt nonA-l dlg1 CG9515 CG10433 Pink1 Vsp37A spdi CG13365 lawc Gnpat
CG5112 gol Pgant1 spen CG33635 ZnT63C CG14968 Rbp9 Hr39 CG31626 Boot CG11983 Csp CG11523 CG1888 mtd Tim17b1 Mur11Da Orai Rm62 CG42808 GlcAT-S SteXh:CG42398 CG14478 CG32647
mthl10 Syx16 HERC2 CG31909 ScpX CG17597 HnRNP-K spirit CG12065 HP5 Evi5 galectin CG12713 CG34033 CG1648 CG31810 CG4390 Polr2E CG18343 RpS9 CG33703 mts Rack1 FucTA CG32700
l(2)gl CG11608 pod1 C3G Fuca CG11714 Rim2 Ugt316A1 Sfxn2 CG4592 sff dnc DhpD CG42810 mIF2 CG5758 mdy CG14762 CG10597 CG1927 CG10098 Alh RpS10b CG14903 CG6465
CG31406 CG17698 Rsbp15 CG4860 hyd AstC ND-15 ana1 CG13623 CG5973 robls54B robl shakB mEFTu1 Hml bark nxf4 eEF1beta Psi CG46025 CG8149 Proc-R Glys Tdg Pur-alpha
dco mtSSB CG11815 acs Eh CG43181 CG30428 CheB93b Socs16D Rpt6R IM18 Eglp1 CG43209 CG10332 sima GstZ2 ush tow CG34342 Atpalpha Ten-a CG45072 kug Gip wac
DIP2 Polr1B CG31098 CG4269 CG6429 CG6421 Spn28Db CG13085 Alp12 CG9399 Acsf2 CG43678 CG15765 ena CG10232 CG9030 wgn maca CG14275 Pka-R2 CG12128 CG45061 CG10936 yem Nost
Ctl2 CG30026 LTV1 Hmt-1 Cyp12b2 CG9331 Rab32 CG32195 Bmcp CG14893 CG10910 nAChRalpha7 CG9592 CG7987 blw CG42260 CG9920 CG31957 Sarm CG3703 Septin4 CG4678 Sb Sos CG16888
pdgy CG15025 CG3748 ana2 MrgBP CG13751 Mtap CG6550 JMJD5 Gr61a Oat melt CG6966 CG42560 CG42559 Cpr62Ba jdp nrv1 CG15529 AdoR unc-5 Eip75B CG43693 TwdlY CG33299
